Organism: Aspergillus nidulans FGSC A4
Source: Gene Ontology annotations
Aspect: cellular component
Further genes annotated only to more specific terms: 1619
Evidence codes: IBA biological aspect of ancestor; IEA electronic annotation

Genes annotated directly (2):
- hsp90 (chaperone Hsp90): part of, IBA
- ANIA_06013 (S-adenosylmethionine-dependent RMK5p-like methyltransferase): part of, IBA

Genes annotated directly: part of, IEA (18):
- ANIA_01387 (SKI complex subunit WD repeat protein SKI8)
- LSM5
- ANIA_02482 (RNA helicase SLH1)
- sepA
- ANIA_03071 (histone acetyltransferase nmy2)
- ANIA_10963 (Sm-like protein LSM2)
- ANIA_06735 (mRNA splicing protein SME1)
- ANIA_03792 (LSM domain-containing protein)
- ANIA_00767 (putative small nuclear ribonucleoprotein (LSM7))
- ANIA_10561 (small nuclear ribonucleoprotein-associated protein)
- ANIA_08276 (Nrd1 complex RNA-binding subunit)
- ANIA_08076 (MYB DNA-binding domain protein)
- ANIA_01495 (putative small nuclear ribonucleoprotein SmG)
- ANIA_06591 (importin-alpha export receptor)
- ANIA_10474 (putative cofactor for methionyl- and glutamyl-tRNA synthetases)
- ANIA_03946 (protein kinase sldA)
- ANIA_02046 (uncharacterized protein)
- ANIA_10533 (putative alpha,alpha-trehalose phosphate synthase subunit TPS3)

GO term: protein-containing complex
A stable assembly of two or more macromolecules, i.e. proteins, nucleic acids, carbohydrates or lipids, in which at least one component is a protein and the constituent parts function together.
Identifier: GO:0032991
Synonyms: macromolecular complex; macromolecule complex; protein containing complex
Parent terms: is a cellular_component
Child terms with annotated genes: polarisome (1); HIR complex (2); condensin complex (6); origin recognition complex (5); gamma-tubulin complex (7); inner kinetochore (5); outer kinetochore (19); Prp19 complex (20); DNA replication factor C complex (5); transcription regulator complex (82); proteasome regulatory particle (20); eukaryotic translation initiation factor 2 complex (4); eukaryotic translation initiation factor 3 complex (13); eukaryotic translation elongation factor 1 complex (1); nascent polypeptide-associated complex (2); microtubule associated complex (28); Arp2/3 protein complex (7); cohesin complex (5); F-actin capping protein complex (2); proteasome regulatory particle, base subcomplex (10); proteasome regulatory particle, lid subcomplex (10); prefoldin complex (6); myosin complex (7); methionyl glutamyl tRNA synthetase complex (3); translation release factor complex (2); proteasome core complex, beta-subunit complex (8); proteasome accessory complex (20); nucleocytoplasmic transport complex (3); septin complex (6); Ndc80 complex (4); Rad17 RFC-like complex (5); Mis6-Sim4 complex (3); spitzenkorper (5); mismatch repair complex (6); piccolo histone acetyltransferase complex (3); protein-DNA complex (42); DNA recombinase mediator complex (2); CAF-1 complex (2); Lsd1/2 complex (1); monopolin complex (1); TSC1-TSC2 complex (1); exomer complex (2); Sid2-Mob1 complex (2); Nrd1 complex (1); Seh1-associated complex (7); eisosome filament (2); ESCRT complex (18); MCM complex (6); signaling receptor complex (1); RAVE complex (3); tubulin complex (3); Ski complex (2); GATOR2 complex (2); NVT complex (1); WASH complex (1); Myo2p-Vac17p-Vac8p transport complex (1); ER membrane insertion complex (3); FAR/SIP/STRIPAK complex (4); R2TP complex (2); MCM core complex (3)
